# KYSE-410

Organism: Homo sapiens
Source: Harmonizome dataset COSMIC Cell Line Gene CNV Profiles
Set type: cell line
Association: gene-cell line associations by copy number variation of gene across cell lines
Measurement: copy number variation by microarray

disease: carcinoma, squamous cell (Cell Line Ontology, CLO_0007133)

High copy number (117):
- PRIM2 (DNA primase subunit 2)
- LYRM9 (LYR motif containing 9)
- NLK (nemo like kinase)
- PYY2 (peptide YY 2 (pseudogene))
- NOS2 (nitric oxide synthase 2)
- TLCD1 (TLC domain containing 1)
- NEK8 (NIMA related kinase 8)
- RAB34 (RAB34, member RAS oncogene family)
- TRAF4 (TNF receptor associated factor 4)
- MYO18A (myosin XVIIIA)
- PIPOX (pipecolic acid and sarcosine oxidase)
- SNORD42B (small nucleolar RNA, C/D box 42B)
- PROCA1 (protein interacting with cyclin A1)
- SNORD42A (small nucleolar RNA, C/D box 42A)
- SNORD4B (small nucleolar RNA, C/D box 4B)
- RPL23A (ribosomal protein L23a)
- SNORD4A (small nucleolar RNA, C/D box 4A)
- ERAL1 (Era like 12S mitochondrial rRNA chaperone 1)
- MIR451B (microRNA 451b)
- SUPT6H (SPT6 homolog, histone chaperone and transcription elongation factor)
- SDF2 (stromal cell derived factor 2)
- DHRS13 (dehydrogenase/reductase 13)
- DGAT2 (diacylglycerol O-acyltransferase 2)
- LOC283214
- SEZ6 (seizure related 6 homolog)
- MIR144 (microRNA 144)
- MIR451A (microRNA 451a)
- FLOT2 (flotillin 2)
- WNT11 (Wnt family member 11)
- MIR4732 (microRNA 4732)
- FAM222B (family with sequence similarity 222 member B)
- MOGAT2 (monoacylglycerol O-acyltransferase 2)
- UVRAG (UV radiation resistance associated)
- PHF12 (PHD finger protein 12)
- SERPINH1 (serpin family H member 1)
- TBC1D3 (TBC1 domain family member 3)
- LOC441155
- MAP6 (microtubule associated protein 6)
- LOC440434
- PTP4A1 (protein tyrosine phosphatase 4A1)
- MRPL45 (mitochondrial ribosomal protein L45)
- GDPD5 (glycerophosphodiester phosphodiesterase domain containing 5)
- PELI3 (pellino E3 ubiquitin protein ligase family member 3)
- LOC100131257 (zinc finger protein 655 pseudogene)
- MRPL11 (mitochondrial ribosomal protein L11)
- GPR179 (G protein-coupled receptor 179)
- DPP3 (dipeptidyl peptidase 3)
- C1GALT1 (core 1 synthase, glycoprotein-N-acetylgalactosamine 3-beta-galactosyltransferase 1)
- MIOS (meiosis regulator for oocyte development)
- RPA3 (replication protein A3)
- SRSF6 (serine and arginine rich splicing factor 6)
- L3MBTL1 (L3MBTL histone methyl-lysine binding protein 1)
- COL28A1 (collagen type XXVIII alpha 1 chain)
- GLCCI1 (glucocorticoid induced 1)
- SGK2 (serum/glucocorticoid regulated kinase 2)
- MYBL2 (MYB proto-oncogene like 2)
- GTSF1L (gametocyte specific factor 1 like)
- IFT52 (intraflagellar transport 52)
- NXPH1 (neurexophilin 1)
- ICA1 (islet cell autoantigen 1)
- TOX2 (TOX high mobility group box family member 2)
- MED24 (mediator complex subunit 24)
- CSF3 (colony stimulating factor 3)
- SNORD124 (small nucleolar RNA, C/D box 124)
- PSMD3 (proteasome 26S subunit, non-ATPase 3)
- PER3P1 (PER3 pseudogene 1)
- LRRC3C (leucine rich repeat containing 3C)
- GSDMA (gasdermin A)
- ORMDL3 (ORMDL sphingolipid biosynthesis regulator 3)
- GSDMB (gasdermin B)
- MRGPRD (MAS related GPR family member D)
- MRGPRF (MAS related GPR family member F)
- CDK12 (cyclin dependent kinase 12)
- ZPBP2 (zona pellucida binding protein 2)
- MIR3664 (microRNA 3664)
- SHANK2-AS3 (SHANK2 antisense RNA 3)
- NEUROD2 (neuronal differentiation 2)
- PPP1R1B (protein phosphatase 1 regulatory inhibitor subunit 1B)
- TPCN2 (two pore segment channel 2)
- STARD3 (StAR related lipid transfer domain containing 3)
- PNMT (phenylethanolamine N-methyltransferase)
- TCAP (titin-cap)
- MIR4728 (microRNA 4728)
- MIEN1 (migration and invasion enhancer 1)
- GRB7 (growth factor receptor bound protein 7)
- ERBB2 (erb-b2 receptor tyrosine kinase 2)
- PGAP3 (post-GPI attachment to proteins phospholipase 3)
- IKZF3 (IKAROS family zinc finger 3)
- MIR548K (microRNA 548k)
- FADD (Fas associated via death domain)
- PPFIA1 (PPFI scaffold protein A1)
- MYEOV (myeloma overexpressed)
- CTTN (cortactin)
- FGF3 (fibroblast growth factor 3)
- ANO1 (anoctamin 1)
- FGF4 (fibroblast growth factor 4)
- CCND1 (cyclin D1)
- FGF19 (fibroblast growth factor 19)
- LTO1 (LTO1 maturation factor of ABCE1)
- TRIM29 (tripartite motif containing 29)
- OAF (out at first homolog)
- CASP5 (caspase 5)
- CARD18 (caspase recruitment domain family member 18)
- CARD17P (caspase recruitment domain family member 17, pseudogene)
- CASP1 (caspase 1)
- CARD16 (caspase recruitment domain family member 16)
- PHF3 (PHD finger protein 3)
- EYS (EGF-like photoreceptor maintenance factor)
- DCUN1D5 (defective in cullin neddylation 1 domain containing 5)
- DYNC2H1 (dynein cytoplasmic 2 heavy chain 1)
- BIRC3 (baculoviral IAP repeat containing 3)
- YAP1 (Yes1 associated transcriptional regulator)
- BIRC2 (baculoviral IAP repeat containing 2)
- TMEM123 (transmembrane protein 123)
- CFAP300 (cilia and flagella associated protein 300)
- SHANK2-AS1 (SHANK2 antisense RNA 1)
- SHANK2 (SH3 and multiple ankyrin repeat domains 2)

Low copy number (32):
- BAGE3 (BAGE family member 3)
- BAGE (B melanoma antigen)
- LOC286083 (uncharacterized LOC286083)
- DLGAP2 (DLG associated protein 2)
- KBTBD11 (kelch repeat and BTB domain containing 11)
- ARHGEF10 (Rho guanine nucleotide exchange factor 10)
- MYOM2 (myomesin 2)
- MIR596 (microRNA 596)
- CLN8 (CLN8 transmembrane ER and ERGIC protein)
- ERICH1 (glutamate rich 1)
- LINC00290 (long independently transcribed non-coding RNA 290)
- UPK3B (uroplakin 3B)
- POMZP3 (POM121 and ZP3 fusion)
- LOC100133091
- DPYD (dihydropyrimidine dehydrogenase)
- H2BC7 (H2B clustered histone 7)
- H2AC7 (H2A clustered histone 7)
- H4C5 (H4 clustered histone 5)
- H3C4 (H3 clustered histone 4)
- TEKT4P2 (tektin 4 pseudogene 2)
- OR4F21 (olfactory receptor family 4 subfamily F member 21)
- FBXO25 (F-box protein 25)
- TDRP (testis development related protein)
- ZNF596 (zinc finger protein 596)
- RPL23AP53 (ribosomal protein L23a pseudogene 53)
- CSMD1 (CUB and Sushi multiple domains 1)
- TPTE (transmembrane phosphatase with tensin homology)
- MIR873 (microRNA 873)
- MIR4474 (microRNA 4474)
- EEF1DP3 (eukaryotic translation elongation factor 1 delta pseudogene 3)
- LINGO2 (leucine rich repeat and Ig domain containing 2)
- HCG4B (HLA complex group 4B)
